Congenital anomalies of urinary system
Homo sapiens, Enrichr library PheWeb 2019

Set type: genes mapped to variants associated with a trait
Resource: http://pheweb.sph.umich.edu/

Genes (19):
OR11L1, RP1-102H19.8, SLC4A3, ZCWPW2, ACSS3, ZNF479, CFAP206, ADGRG1, CLEC14A, CSMD1, LONRF1, LINC01590, CDH4, LUZP2, VLDLR, SEMA5A, PCDH10, TRMT9B, AGBL1
